Organism: Mus musculus
Source: TFLink, small- and large-scale evidence (part 2 of 2)

Targets, continued:
Mmp17 Mmp23 Mmp28 Mnt Mob1a Mob3b Mob3c Mob4 Mocs1 Morc2a Morf4l1 Morf4l2 Mospd2 Mov10 Mpdu1 Mphosph10 Mphosph9 Mplkip Mpp1 Mpp3 Mpst Mrc2 Mrfap1 Mrgbp Mrgprf
Mrm1 Mrpl1 Mrpl12 Mrpl14 Mrpl18 Mrpl19 Mrpl27 Mrpl30 Mrpl33 Mrpl42 Mrpl45 Mrpl48 Mrpl52 Mrpl55 Mrps16 Mrps18b Mrps26 Mrrf Mrtfa Mrtfb Msantd2 Msi1 Msi2 Msl1 Msl2
Msl3 Mst1r Msto1 Mt1 Mta1 Mta2 Mtap Mtarc2 Mtch2 Mtcl1 Mtcl2 Mtdh Mterf3 Mtfp1 Mtfr1l Mtg1 Mtg2 Mthfd1l Mtmr1 Mtmr10 Mtmr14 Mtmr2 Mtmr4 Mtnap1 Mto1
Mtres1 Mtrex Mtrf1l Mtrr Mtss2 Mturn Mtus1 Mus81 Mvd Mvk Mxd1 Mxd4 Mxi1 Mxra8 Myb Mybpc2 Myc Mycbp2 Mycn Myh10 Myh11 Myl12a Myl3 Myl6b Myl9
Mylk3 Mylpf Myo10 Myo18a Myo1b Myo1c Myo1d Myo7a Myo7b Myo9a Myrf Myrip Myzap Mzt2 Naa16 Naa40 Naa60 Naaa Nab1 Nab2 Nacc2 Nadk Nadk2 Naglu Nans
Napa Napepld Napg Nasp Nat10 Nat9 Nav1 Nav2 Naxd Nbas Nbea Nbeal2 Nbl1 Ncald Ncam1 Ncam2 Ncapg Ncapg2 Ncbp2 Ncbp2as2 Ncdn Nceh1 Ncf1 Ncf2 Nck1
Nck2 Nckap1 Ncoa2 Ncoa5 Ncoa6 Ncor2 Nde1 Ndel1 Ndfip2 Ndrg1 Ndufa1 Ndufa11 Ndufa5 Ndufab1 Ndufaf8 Ndufb5 Ndufb6 Ndufc2 Ndufs2 Ndufs5 Ndufv1 Nebl Necap1 Nectin1 Nectin2
Nectin3 Nedd1 Nedd4 Nedd4l Nedd9 Nek4 Nek6 Nek7 Nelfe Nell1 Nemp1 Nes Net1 Neu1 Neurl1a Neurl1b Neurl4 Nexn Nfe2l1 Nfia Nfib Nfic Nfkb1 Nfkbil1 Nfx1
Nfya Ngdn Ngef Nherf1 Nherf2 Nhlrc1 Nhlrc3 Nhs Nhsl1 Niban1 Nid1 Nid2 Nin Ninl Nipal3 Nisch Nkapd1 Nkapl Nkiras2 Nkx2-2 Nkx3-1 Nlgn2 Nlk Nmbr Nme2
Nme4 Nme6 Nmu Nnt Noazfp Nobox Noc2l Nod1 Nol4l Nol8 Nolc1 Nomo1 Nop9 Nopchap1 Notum Nova1 Noxo1 Npas2 Npcd Npepl1 Npepps Npffr1 Nphp3 Nphs1 Nphs2
Npnt Npr1 Npr3 Nprl3 Nptn Nptx1 Nptxr Npy Nqo2 Nr1d2 Nr1i2 Nr2c2 Nr2f2 Nr2f6 Nr3c2 Nr4a1 Nr5a1 Nr6a1 Nradd Nras Nrcam Nrdc Nrep Nrg2 Nrg4
Nrip1 Nrp2 Nrtn Nrxn2 Nrxn3 Nsf Nsg1 Nsg2 Nsmaf Nsmce1 Nsmce3 Nsmce4a Nsun6 Nt5c2 Nt5c3b Nt5dc3 Ntmt1 Ntn1 Ntn4 Ntng2 Ntpcr Nuak1 Nuak2 Nubp2 Nucb1
Nudt16 Nudt19 Nudt9 Nuf2 Nufip2 Numbl Nup133 Nup153 Nup188 Nup205 Nup54 Nup93 Nupr1 Nus1 Nutf2 Nvl Nxph3 Nynrin Oaf Oard1 Oaz2 Ociad1 Ocrl Odad1 Odc1
Odf2l Oga Ogfod2 Ogfr Ogg1 Olfm1 Oplah Opn3 Optc Orai2 Orc1 Orc3 Orc4 Orc5 Ormdl3 Osbp2 Osbpl10 Osbpl2 Osbpl5 Osbpl6 Osbpl7 Osbpl8 Osbpl9 Osgin2 Osmr
Ost4 Otud1 Otud6b Otud7a Otud7b Oxr1 P2rx4 P2rx7 P3h1 P4ha1 P4ha2 P4hb Pabir1 Pabir2 Pabpc1 Pabpc4 Pabpc4l Pacrg Pacsin1 Pacsin2 Pacsin3 Padi2 Pafah1b1 Pafah2 Pag1
Paics Paip2 Pak1 Pak1ip1 Pak2 Pak5 Pakap Pald1 Palld Palm Pals1 Pals2 Pam Pamr1 Pan2 Paox Papola Papolg Papss1 Paqr4 Pard3 Pard3b Pard6b Pard6g Park7
Parp2 Parp4 Parp6 Parp8 Parva Patz1 Pax2 Pax5 Pax8 Paxip1 Pbx1 Pbx3 Pcbp1 Pcbp4 Pcdh18 Pcdh9 Pcgf3 Pcif1 Pclo Pcmt1 Pcna Pcnx3 Pcolce Pcsk2 Pcsk5
Pcsk6 Pcsk7 Pctp Pcyt1a Pde10a Pde1b Pde3b Pde4a Pde4b Pde4c Pde4d Pde4dip Pde9a Pdgfa Pdgfb Pdgfc Pdia3 Pdia4 Pdia5 Pdia6 Pdik1l Pdk1 Pdk2 Pdk3 Pdlim1
Pdlim2 Pdlim4 Pdlim5 Pdpk1 Pdpr Pdss2 Pdxp Pdzd2 Pdzd4 Pdzd7 Pdzd8 Pea15a Pear1 Peg10 Peli1 Peli2 Pelo Per1 Perp Pex1 Pex13 Pex16 Pex5l Pex7 Pfkfb2
Pfkfb3 Pfkm Pfkp Pfn1 Pfn2 Pfn4 Pgap2 Pgap4 Pgghg Pgk1 Pgm2 Pgm2l1 Pgpep1 Pgpep1l Pgrmc2 Phactr3 Phactr4 Phb2 Pheta1 Phf13 Phf14 Phf19 Phf21a Phf23 Phf3
Phf8 Phgdh Phka1 Phka2 Phkb Phlda1 Phldb1 Phldb2 Phospho1 Phyh Phyhipl Pi4k2a Pi4ka Pias1 Pias2 Pias4 Picalm Pick1 Piezo2 Piga Pigk Pigp Pih1d2 Pik3cb Pik3cg
Pik3ip1 Pik3r1 Pik3r3 Pin1 Pink1 Pip4k2a Pip4p2 Pip5k1a Pisd Pithd1 Pitpna Pitpnb Pitpnc1 Pitpnm2 Pitpnm3 Pitx3 Piwil2 Pja1 Pkdcc Pkia Pkib Pkig Pkmyt1 Pkn1 Pkp2
Pkp4 Pla2g12a Pla2g2c Pla2g2e Plag1 Plagl1 Plagl2 Plcb1 Plcb2 Plcb3 Plcb4 Plcd1 Plce1 Plcg1 Plch1 Plcxd1 Plcxd2 Pld2 Plec Plekha2 Plekha3 Plekha4 Plekha7 Plekhf1 Plekhf2
Plekhg1 Plekhg2 Plekhg3 Plekhg5 Plekhh1 Plekhh2 Plekhh3 Plekhm3 Plekho1 Plin2 Plk2 Plod1 Plod3 Plpp2 Plpp3 Plpp4 Plpp5 Plpp6 Plppr1 Plppr3 Plppr4 Plvap Plxdc2 Plxna2 Plxna3
Plxna4 Pmepa1 Pmp22 Pmpca Pnkd Pnpla3 Pnrc1 Poc1a Podxl Pofut1 Pofut2 Poglut1 Pogz Pold4 Poldip2 Polg Poli Polk Polm Poln Polr1e Polr1h Polr1has Polr2a Polr2g
Polr2k Polr3b Polr3c Polr3g Pomgnt1 Pomp Pop5 Porcn Pou2f1 Pou2f2 Pou4f2 Ppa1 Ppara Ppard Ppargc1b Ppat Ppfia3 Ppfia4 Ppfibp1 Pphln1 Ppic Ppig Ppil4 Ppip5k1 Ppm1a
Ppm1b Ppm1d Ppm1e Ppm1m Ppp1cb Ppp1cc Ppp1r10 Ppp1r12a Ppp1r13b Ppp1r15b Ppp1r16a Ppp1r18 Ppp1r1a Ppp1r1b Ppp1r21 Ppp1r26 Ppp1r36dn Ppp1r3d Ppp1r3f Ppp1r8 Ppp1r9b Ppp2r2d Ppp2r3a Ppp2r5a Ppp2r5b
Ppp3ca Ppp3cb Ppp4r2 Ppp4r3a Ppp4r4 Ppp5c Pradc1 Prag1 Prc1 Prcp Prdm10 Prdm11 Prdm15 Prdx3 Prdx5 Preb Prep Prex1 Prickle1 Prickle2 Prickle3 Primpol Prkaa1 Prkaca Prkag1
Prkag2 Prkar1b Prkar2b Prkca Prkcb Prkce Prkch Prkd1 Prkd3 Prkdc Prkg2 Prkn Prkx Prn Prnp Prob1 Pros1 Proser1 Proser2 Prpf38a Prpf40b Prpsap1 Prr14l Prr29 Prr3
Prr5l Prrc2a Prrc2b Prrx1 Prss12 Prss23 Prtn3 Prx Prxl2a Prxl2c Psat1 Psd3 Psip1 Psma3 Psma4 Psmc2 Psmd13 Psmd3 Psmd5 Psme1 Psph Ptbp1 Ptbp2 Ptbp3 Ptcd3
Ptch1 Ptchd3 Ptdss2 Pter Ptger1 Ptgfrn Ptgir Ptgr3 Ptgs1 Pth1r Pth2r Ptk2 Ptk7 Ptma Ptms Ptn Ptov1 Ptp4a2 Ptpa Ptpn1 Ptpn12 Ptpn13 Ptpn14 Ptpn21 Ptpn3
Ptpn4 Ptpn5 Ptpn7 Ptpn9 Ptpra Ptprd Ptpre Ptprj Ptprk Ptprn2 Ptpro Ptprr Ptprs Ptprt Ptprz1 Pttg1ip Pum2 Pura Purb Pus10 Pwp2 Pwwp2b Pxdc1 Pxdn Pxk
Pxn Pygl Pygm Pygo2 Pyroxd1 Pyroxd2 Qki Qrich1 Qser1 Qsox1 Qtman R3hdml Rab10 Rab11fip4 Rab11fip5 Rab12 Rab15 Rab18 Rab22a Rab26 Rab30 Rab33b Rab34 Rab35 Rab38
Rab3a Rab3gap2 Rab3ip Rab40b Rab4a Rab4b Rab5a Rab5b Rab6a Rabep2 Rabepk Rabgap1 Rabgap1l Rabgef1 Rabggtb Rad17 Rad50 Rad51ap1 Rad51ap2 Rad51c Rad54l2 Radil Raet1e Rai1 Rai14
Rala Ralb Ralgps2 Raly Ramacl Ramp1 Ramp2 Ran Ranbp2 Ranbp3 Ranbp6 Rap1a Rap1gds1 Rap2a Rap2c Rapgef3 Rapgef6 Raph1 Rara Rarb Rarg Rarres1 Rarres2 Rars2 Rasa4
Rasal1 Rasal2 Rasd1 Rasd2 Rasgrp2 Rasl11a Rasl11b Rassf1 Rassf2 Rassf3 Rassf8 Raver2 Rb1 Rb1cc1 Rbbp4 Rbbp5 Rbbp6 Rbbp7 Rbfox2 Rbks Rbl2 Rbm11 Rbm15 Rbm17 Rbm18
Rbm19 Rbm20 Rbm22 Rbm38 Rbm39 Rbm42 Rbm43 Rbm47 Rbm48 Rbm4b Rbms1 Rbms2 Rbmxl1 Rbp1 Rbpj Rbpms Rbpms2 Rbsn Rbx1 Rc3h1 Rc3h2 Rcan1 Rcbtb1 Rcbtb2 Rcc1l
Rcc2 Rchy1 Rcn1 Rcn2 Rcor2 Rcor3 Rcsd1 Rdh1 Rdh10 Rdh16f1 Recql4 Reep2 Reep3 Reep5 Relb Rell1 Reln Repin1 Reps1 Reps2 Rere Rest Retreg2 Retreg3 Rev1
Rev3l Rex1bd Rexo1 Rexo2 Rfc1 Rfc2 Rfc4 Rfesd Rffl Rflna Rft1 Rfx3 Rfx8 Rgl1 Rgma Rgp1 Rgs12 Rgs2 Rgs3 Rgs7 Rgs9bp Rhbdd3 Rhbdl3 Rheb Rhebl1
Rhobtb1 Rhobtb3 Rhoc Rhof Rhog Rhoq Rhot2 Rhpn1 Rhpn2 Ric1 Ric8a Rif1 Rilpl1 Rimkla Rin3 Riox1 Ripk2 Ripor1 Ripply3 Rmc1 Rmdn3 Rmi1 Rmnd1 Rmnd5a Rmnd5b
Rmp64 Rnase9 Rnd2 Rnf111 Rnf113a1 Rnf114 Rnf115 Rnf123 Rnf126 Rnf130 Rnf139 Rnf144b Rnf149 Rnf166 Rnf169 Rnf182 Rnf19a Rnf19b Rnf2 Rnf207 Rnf214 Rnf220 Rnf24 Rnf38 Rnf4
Rnf44 Rnf7 Rnpc3 Robo2 Rock1 Rom1 Rora Rorb Rorc Rp9 Rpap2 Rpf1 Rpia Rpl10 Rpl13a Rpl18 Rpl23 Rpl24 Rpl27 Rpl27a Rpl35 Rpl35a Rpl7 Rpl7a Rplp2
Rpn2 Rpp14 Rpp21 Rpp25 Rpp25l Rprd1a Rprd2 Rprm Rps10 Rps11 Rps19 Rps2 Rps20 Rps23 Rps25 Rps26 Rps6ka3 Rps6ka5 Rps6ka6 Rptor Rpusd1 Rrad Rraga Rragc Rras
Rrbp1 Rreb1 Rsbn1 Rsf1 Rsph1 Rsph3b Rsrc1 Rsrp1 Rtf2 Rtkn Rtl8b Rtn3 Rtn4 Rtn4r Rtn4rl1 Rubcn Rufy4 Runx2 Rusc1 Rusc2 Ruvbl1 Rwdd1 Rxfp2 Rxra Ryr3
S100a10 S100a16 S100pbp Saal1 Sack1b Sack1h Sacm1l Sacs Safb2 Sall2 Samd1 Samd14 Samd4 Samd5 Samtor Sanbr Sap30l Sardh Sash1 Sass6 Satb1 Satb2 Sav1 Sbf2 Sbk1
Sbsn Sc5d Scaf1 Scaf11 Scaf8 Scamp5 Scarb2 Sccpdh Schip1 Scn1b Scn3b Scn4b Scn7a Scrn1 Scube3 Scx Scyl3 Sdad1 Sdc2 Sdc4 Sdcbp Sdccag8 Sde2 Sdf2 Sdhd
Sdk1 Sdk2 Sec14l1 Sec22c Sec24d Sec63 Secisbp2 Secisbp2l Seh1l Sel1l3 Selenbp1 Selenof Selenoh Selenoi Selenow Sema3b Sema3e Sema3f Sema4a Sema4b Sema4c Sema4d Sema4g Sema5b Sema6a
Sema6d Sema7a Senp1 Senp5 Senp6 Senp8 Sephs1 Sepsecs Septin11 Septin12 Septin2 Septin8 Serf1 Serf2 Sergef Serpina3a Serpinb6b Serpine2 Serpinf1 Serping1 Serpinh1 Sertad1 Sertad2 Sesn1 Set
Setbp1 Setd1a Setd1b Setd2 Setd5 Setdb2 Setx Sez6 Sf1 Sfmbt1 Sfmbt2 Sfswap Sft2d1 Sfxn1 Sfxn2 Sfxn3 Sgce Sgip1 Sgk1 Sgk3 Sgms1 Sgpl1 Sh2b3 Sh2d3c Sh2d5
Sh2d6 Sh3bgrl3 Sh3bp1 Sh3d19 Sh3gl1 Sh3gl3 Sh3glb1 Sh3kbp1 Sh3pxd2b Sh3rf3 Sh3tc2 Shc1 Shcbp1l Shf Shisa3 Shisa5 Shisa6 Shisa8 Shld2 Shmt1 Shoc2 Shox2 Shq1 Shroom2 Shroom3
Siae Siah2 Sidt2 Siglecg Sik2 Sike1 Sinhcaf Sirpa Sirt1 Sirt3 Sirt4 Siva1 Six1 Six2 Skic2 Skic8 Skil Skor1 Skp2 Sla Slbp Slc10a7 Slc12a2 Slc12a6 Slc12a7
Slc13a2 Slc13a4 Slc15a4 Slc16a1 Slc16a2 Slc16a3 Slc16a4 Slc16a9 Slc17a5 Slc17a9 Slc19a2 Slc1a2 Slc1a3 Slc1a6 Slc20a1 Slc22a17 Slc22a5 Slc24a3 Slc24a4 Slc25a12 Slc25a14 Slc25a15 Slc25a17 Slc25a28 Slc25a29
Slc25a36 Slc25a38 Slc25a39 Slc25a4 Slc25a40 Slc25a5 Slc27a3 Slc27a4 Slc27a6 Slc29a1 Slc29a2 Slc2a4 Slc2a9 Slc30a1 Slc30a4 Slc30a6 Slc30a7 Slc30a9 Slc35a1 Slc35a3 Slc35a4 Slc35a5 Slc35b1 Slc35b3 Slc35b4
Slc35d2 Slc35e1 Slc35e3 Slc35f2 Slc35f4 Slc35f5 Slc37a3 Slc37a4 Slc38a12 Slc38a3 Slc38a6 Slc39a1 Slc39a13 Slc39a14 Slc39a8 Slc41a2 Slc44a1 Slc49a4 Slc4a11 Slc4a2 Slc4a3 Slc4a7 Slc5a11 Slc5a6 Slc60a2b
Slc61a1 Slc68a1 Slc68a2 Slc6a13 Slc6a15 Slc6a19 Slc6a6 Slc6a8 Slc6a9 Slc72a1 Slc7a1 Slc7a9 Slc9a2 Slc9a3 Slc9a7 Slc9a9 Slc9b2 Slco2a1 Slco3a1 Slco4a1 Slf2 Slit2 Slk Sltm Slx1b
Smad3 Smad6 Smad7 Smagp Smarca4 Smarcd3 Smc2 Smc5 Smcr8 Smdt1 Smg1 Smg6 Smg7 Smg8 Smg9 Smim1 Smim13 Smim14 Smim19 Smim5 Smim7 Smim8 Smn1 Smo Smox
Smpd1 Smpd3 Smpdl3b Sms Smyd5 Snai2 Snap29 Sncaip Sned1 Snn Snph Snrk Snrnp27 Snrnp35 Snrpc Snrpd3 Snrpe Sntg2 Snx15 Snx17 Snx18 Snx2 Snx21 Snx24 Snx25
Snx27 Snx30 Snx5 Snx7 Snx8 Snx9 Socs2 Socs3 Socs5 Socs7 Sod3 Son Sorcs1 Sorcs3 Sord Sort1 Sos1 Sowahb Sowahd Sox11 Sox12 Sox13 Sox21 Sox5 Sox6
Sp1 Sp2 Sp3 Sp4 Spa17 Spaca6 Spaca9 Sparc Spast Spata13 Spata18 Spata31e2 Spata32 Spata6l Spats2 Spats2l Spc24 Spcs3 Specc1 Speg Spg11 Sphk1 Sphk2 Spint1 Spire2
Sppl2c Sppl3 Spred1 Spred2 Spred3 Spry1 Spry4 Spsb1 Spsb2 Spsb3 Spsb4 Sptb Sptbn1 Sptbn4 Sptlc1 Spty2d1 Sqor Sra1 Srbd1 Srcap Srf Srfbp1 Srgap1 Srgap3 Sri
Srpk1 Srpra Srpx Srr Srrm2 Srrm4 Srrt Srsf1 Srsf2 Srsf3 Srsf4 Srsf5 Srsf6 Srsf9 Ss18l2 Ssbp3 Ssc4d Ssc5d Ssh1 Ssh2 Sstr2 Sstr3 Ssx2ip St3gal3 St3gal4
St3gal5 St3gal6 St6gal1 St6galnac2 St6galnac4 St6galnac6 St7l St8sia2 Stab1 Stac2 Stag1 Stag2 Stam Stard3nl Stard4 Stc2 Steap2 Steap3 Stim1 Stim2 Stk10 Stk11 Stk17b Stk26 Stk3
Stk39 Stk4 Stmn1 Stn1 Ston1 Stox1 Stox2 Stpg1 Strap Strn3 Stx16 Stx1a Stx3 Stx7 Stxbp1 Stxbp5 Stxbp5l Sucla2 Suclg2 Suds3 Sugct Sugp2 Sugt1 Sulf1 Sulf2
Sult1a1 Sult2b1 Sumo2 Sun2 Supt4a Surf1 Surf2 Surf6 Susd2 Susd4 Susd6 Suv39h2 Suz12 Sv2a Sv2c Svil Svop Svopl Syde1 Syde2 Syf2 Syn2 Syn3 Syncrip Syndig1l
Syne2 Syne3 Syngap1 Syngr1 Synj1 Synj2 Synpo Synpr Sys1 Syt12 Syt3 Syt9 Syvn1 Tab3 Tacc1 Tacr1 Tada1 Tada2b Taf11 Taf1b Taf5l Taf8 Taf9 Tafa5 Tanc2
Tango2 Tapt1 Tatdn2 Tax1bp3 Taz Tbc1d1 Tbc1d10a Tbc1d12 Tbc1d13 Tbc1d14 Tbc1d16 Tbc1d17 Tbc1d2b Tbc1d31 Tbc1d4 Tbc1d8 Tbc1d8b Tbcc Tbck Tbkbp1 Tbl1xr1 Tbl2 Tbx18 Tbx3 Tcaf1
Tcaim Tcerg1 Tcf19 Tcf23 Tcf4 Tcf7 Tcf7l2 Tchp Tcp1 Tcp11l1 Tdg Tdrd7 Tdrkh Tdrp Tead3 Tec Tecpr1 Tecpr2 Tecr Tef Tenm2 Tenm3 Tenm4 Tent2 Tent4a
Tepsin Tesk1 Tet2 Tet3 Tex14 Tex261 Tex30 Tex9 Tfam Tfcp2l1 Tfdp1 Tfdp2 Tfe3 Tfeb Tfr2 Tfrc Tgds Tgfa Tgfb1i1 Tgfb2 Tgfb3 Tgfbi Tgfbr1 Tgfbrap1 Tgif1
Tgif2 Tgm2 Tgtp1 Tgtp2 Thap12 Thap2 Thbs1 Them4 Them7 Thoc7 Thra Thrap3 Thrb Thsd7a Thtpa Thumpd2 Thumpd3 Tiam1 Ticam1 Tifa Tigd2 Timeless Timm44 Timm8a1 Timp2
Timp3 Tiparp Tipin Tiprl Tirap Tjp1 Tkfc Tkt Tlcd3a Tle1 Tle3 Tle5 Tle6 Tlk1 Tlk2 Tlnrd1 Tm2d3 Tm4sf1 Tm7sf3 Tmbim1 Tmbim4 Tmc6 Tmc8 Tmcc3 Tmco4
Tmed2 Tmed7 Tmem106b Tmem115 Tmem116 Tmem119 Tmem120a Tmem120b Tmem121b Tmem123 Tmem125 Tmem126b Tmem131 Tmem132b Tmem150a Tmem151a Tmem161b Tmem164 Tmem167b Tmem168 Tmem170b Tmem177 Tmem178 Tmem179 Tmem183a
Tmem184b Tmem185a Tmem185b Tmem19 Tmem198 Tmem198b Tmem200b Tmem201 Tmem204 Tmem220 Tmem229b Tmem234 Tmem237 Tmem240 Tmem245 Tmem256 Tmem266 Tmem268 Tmem37 Tmem38a Tmem39a Tmem41b Tmem50b Tmem53 Tmem60
Tmem62 Tmem63b Tmem86a Tmem87b Tmem8b Tmem9 Tmie Tmod3 Tmtc3 Tmtc4 Tnc Tnfaip2 Tnfaip8l1 Tnfrsf11a Tnfrsf12a Tnfrsf1a Tnfrsf21 Tnfrsf25 Tnfrsf9 Tnfsf11 Tnfsf12 Tnfsfm13 Tnik Tnip1 Tnip2
Tnk2 Tnks Tnni1 Tnrc18 Tnrc6c Tns1 Tns2 Tns3 Tob2 Tom1l2 Tomm40l Tomm6 Top1mt Top3a Top6bl Tor1aip1 Tor1aip2 Tox2 Tox3 Tpbgl Tpcn1 Tpd52 Tpgs2 Tpk1 Tpm1
Tpm4 Tpp1 Tppp Tpt1 Tra2a Trabd Trabd2b Tradd Traf2 Traf4 Traf6 Trafd1 Traip Traj2 Traj27 Traj3 Tram2 Trank1 Trap1 Trappc2b Trappc3 Trappc8 Trappc9 Trdmt1 Triap1
Trib1 Trib2 Trim2 Trim21 Trim24 Trim3 Trim37 Trim39 Trim44 Trim47 Trim62 Trim68 Trim71 Trim8 Triobp Trip12 Trip4 Trip6 Trmt11 Trmt112 Trmt13 Trmt5 Trmt6 Trmu Troap
Trp53 Trp53bp2 Trp53i11 Trpc4ap Trpm4 Trps1 Tsc22d1 Tsc22d4 Tsen34 Tsfm Tsga10 Tsga13 Tshz1 Tshz2 Tshz3 Tsnax Tspan13 Tspan18 Tspan33 Tspan5 Tspan9 Tspo2 Tspoap1 Tspyl2 Tst
Ttbk2 Ttc17 Ttc21a Ttc27 Ttc28 Ttc3 Ttc34 Ttc36 Ttc38 Ttc39d Ttc41 Ttc5 Ttc9 Ttc9c Ttf1 Ttk Ttll4 Tuba1b Tubb2a Tubb2b Tubb5 Tubg1 Tubg2 Tubgcp6 Tufm
Tulp4 Tusc3 Tut4 Twf2 Twist1 Txlna Txlnb Txn2 Txndc16 Txndc17 Txndc2 Txndc5 Txndc9 Txnl4b Txnrd2 Tyro3 U2af1 U2af2 Uap1 Uap1l1 Uba3 Ubald1 Ubald2 Ubash3a Ubb
Ubc Ube2b Ube2d3 Ube2e1 Ube2e2 Ube2e3 Ube2g1 Ube2i Ube2j2 Ube2k Ube2l6 Ube2m Ube2q2 Ube2ql1 Ube2r2 Ube2t Ube2v1 Ube3a Ubfd1 Ubl3 Ubn2 Ubp1 Ubqln1 Ubqln2 Ubqln4
Ubr4 Ubr5 Ubtd1 Ubtd2 Ubxn1 Ubxn10 Ubxn2a Ubxn2b Ubxn4 Uchl3 Ucp2 Uevld Ufsp1 Ugdh Ugp2 Ugt1a6a Uhrf2 Uimc1 Ulbp1 Ulk2 Unc119 Unc50 Unc5a Unc5b Unc5c
Unc80 Uncx Ung Unkl Upp2 Uqcrb Urb2 Urgcp Urm1 Uso1 Usp1 Usp12 Usp13 Usp14 Usp15 Usp16 Usp18 Usp2 Usp20 Usp21 Usp24 Usp25 Usp27x Usp28 Usp30
Usp32 Usp35 Usp4 Usp43 Usp46 Usp49 Usp53 Usp9x Uspl1 Ust Utp14b Utp18 Utp20 Utp25 Utp4 Utp6 Vac14 Vamp2 Vamp4 Vamp8 Vapb Vasp Vav2 Vax2 Vcan
Vcf1 Vcl Vcpkmt Vdac1 Vegfa Vezf1 Vgll3 Vgll4 Vhl Vim Vldlr Vma12 Vmac Vps18 Vps37a Vps37b Vps9d1 Vrk1 Vrk3 Vsig8 Vstm2b Vta1 Vwa3b Vwa5b2 Vwa8
Vwc2 Wac Washc4 Wasl Wbp1 Wbp1l Wbp2 Wbp4 Wdfy1 Wdfy3 Wdpcp Wdr1 Wdr12 Wdr17 Wdr4 Wdr41 Wdr44 Wdr48 Wdr5 Wdr53 Wdr6 Wdr70 Wdr82 Wdtc1 Wee1
Wfdc1 Wfikkn2 Wipf3 Wipi1 Wiz Wls Wnk1 Wnk4 Wnt1 Wnt10b Wnt11 Wnt4 Wnt7b Wrap53 Wsb2 Wwc2 Wwp1 Wwtr1 Xaf1 Xiap Xk Xkr4 Xkr6 Xpnpep1 Xpnpep2
Xpo4 Xpo7 Xrn1 Xrn2 Xtbd1 Xxylt1 Xylb Xylt1 Yae1d1 Yars1 Yars2 Yeats4 Yes1 Yif1a Yif1b Yipf1 Yipf5 Yjefn3 Yme1l1 Ypel1 Ypel2 Ypel3 Ypel5 Yrdc Ythdc1
Ythdf2 Ythdf3 Ywhab Ywhah Ywhaq Ywhaz Yy1 Zbed4 Zbtb1 Zbtb11 Zbtb12 Zbtb14 Zbtb16 Zbtb20 Zbtb22 Zbtb24 Zbtb25 Zbtb26 Zbtb33 Zbtb35 Zbtb38 Zbtb39 Zbtb44 Zbtb46 Zbtb5
Zbtb6 Zbtb7a Zbtb7b Zbtb7c Zbtb8a Zbtb8os Zc2hc1a Zc2hc1c Zc3h12a Zc3h12c Zc3h13 Zc3h3 Zc3h4 Zcchc12 Zcchc14 Zcchc2 Zcchc3 Zcchc9 Zcrb1 Zdhhc12 Zdhhc14 Zdhhc17 Zdhhc2 Zdhhc21 Zdhhc3
Zdhhc4 Zdhhc8 Zeb2 Zfand2b Zfand3 Zfand5 Zfat Zfhx2 Zfp106 Zfp109 Zfp143 Zfp146 Zfp169 Zfp185 Zfp213 Zfp217 Zfp236 Zfp24 Zfp251 Zfp27 Zfp276 Zfp277 Zfp28 Zfp280b Zfp280d
Zfp282 Zfp318 Zfp326 Zfp358 Zfp36 Zfp365 Zfp367 Zfp36l2 Zfp382 Zfp385b Zfp395 Zfp423 Zfp446 Zfp451 Zfp46 Zfp462 Zfp473 Zfp51 Zfp512 Zfp512b Zfp516 Zfp523 Zfp524 Zfp536 Zfp574
Zfp579 Zfp592 Zfp593 Zfp597 Zfp607b Zfp608 Zfp617 Zfp618 Zfp62 Zfp623 Zfp628 Zfp629 Zfp639 Zfp641 Zfp646 Zfp652 Zfp664 Zfp667 Zfp668 Zfp687 Zfp696 Zfp703 Zfp706 Zfp750 Zfp764l1
Zfp768 Zfp786 Zfp804a Zfp865 Zfp87 Zfp871 Zfp882 Zfp9 Zfp94 Zfp945 Zfp948 Zfp949 Zfp974 Zfr Zfyve1 Zfyve19 Zgpat Zhx1 Zkscan17 Zmat3 Zmiz1 Zmym1 Zmym3 Zmym5 Zmym6
Zmynd19 Zng1 Znhit1 Znhit2 Znhit6 Znrf2 Znrf3 Zpbp2 Zpr1 Zranb3 Zscan12 Zswim4 Zswim6 Zwint Zxdc Zyx

Transcription factor: Wt1 (WT1 transcription factor)
